# POU3F3 (POU class 3 homeobox 3)

Organism: Homo sapiens
Source: ChEA3 tissue library, breast
Content: genes co-expressed with the factor in samples of this tissue

Co-expressed genes (300):
HOXA10, PDPN, ITM2C, MTNR1A, SEMA3D, RP13-644M16.5, COL26A1, CA8, CDH17, TRPC6, HMGA2, GUCA2B, TNNC1, PRSS35, ALDH1A1, RP11-11A9.1, GUCA2A, DAPK1, PLS3, PRRX2, FGF18, PEG10, TRIM71, DBIP2, SOX17,
RP11-53M11.5, RP11-807H22.5, MSX1, PAX8, ADGRL2, HOXA9, HS6ST1, PLBD1, RP11-501C14.7, LGR4, ARSL, MGAT3, RPSAP70, CRB2, MDK, ID3, EYA4, CALCRL, AP1S2, MOXD1, HDAC9, MAL, SALL1, CDCA7, SPRY2,
TWSG1, XXBAC-BPG32J3.22, NUAK1, AC007326.9, GNAI1, RCC2P6, ID4, GPC4, HOXA10-HOXA9, FZD5, RPS24P17, PAX2, HNF1B, KLHL14, LEFTY1, SLC2A13P1, ITM2B, BTBD3, LIX1, VLDLR, MYH10, HNRNPA1, EFNA2, OAZ2, TKT,
FIGNL2, SLC12A3, POGLUT2, FAM171B, HNRNPA0, BCAT1, CENPV, RHEX, GPC3, ARHGAP23, USP44, GLIS3, FOXF2, COBLL1, LDHB, KIRREL1, PREX2, DAB1, IGF2BP1, KISS1R, ASRGL1, TMSB15A, SMAD6, CFAP95, NETO2,
WDR82, MECOM, TMEM47, RP13-644M16.1, CDH24, EN2, PITPNM1, MFHAS1, TOX, STX18, ZFTA, SUCLA2, BCL9, PTBP1, TXNDC12, TSPAN7, CERS1, PSAT1, CABCOCO1, LAMC1, WNT8B, RP11-326L17.1, PNMA8A, SH3GL2, SEPTIN2,
TTI2, ADAM10, NAB1, SIAE, HS6ST2, IGF2BP2, GLI2, TPM1, ETV5, OPRK1, PGAP1, SPRY1, GSTP1, ANKRD33B, WASF1, NUS1P2, LIPG, WWC2, MAGED4, RIPK2, AE000658.30, MCU, CLIC5, RAB34, DASS-161H22.6,
ZAR1, PKMP3, RBMS1, WDR91, NRTN, ZBTB45P1, RIC8B, COTL1, DLX6, BASP1P1, PTCH2, RHOXF1P2, TWIST1, TCF12, RPL18AP7, TMEM178A, BUB1B, LMNB2, SDC2, MYCL, RP11-11A9.2, CDC7, PABPC4L, RP11-548B3.3, NR2F2,
GULP1, HMGN3, ORC1, GPX7, KLF14, FAM171A2, GXYLT1, AC009336.19, AL022345.7, SKOR2, HNRNPL, SEPTIN11, ZDHHC8BP, ST6GALNAC1, CALB1, NUDT15, ITGAV, FABP3, RP1-169I5.4, ENOX1, SHROOM3, ZIC2, CNTF, PURG, AC103563.7,
FOXL2, ATP5F1A, REP15, RP11-174O3.1, SPP1, AC011043.1, NUDT19P3, CTTNBP2, HOXB8, ANXA4, GINS1, LRTM1, FERMT2, HS2ST1, MINAR2, BEX2, CDC25A, NT5C3B, B3GALT1, TMEFF1, ZKSCAN8P2, PCNPP1, TMTC1, LHX9, LRP6,
INAVA, TIAL1, PTGER2, SMO, SLIT2, STRADB, ZNF354B, HNRNPLL, ID1, CD320, FAM131B, KHSRP, TMEM107, AC073415.2, CDC34, HOXB6, SNRNP48, TCEAL9, LATS2, HNRNPR, XXYLT1, DAG1, PFAS, RNY4P13, ZCCHC3,
SZRD1, RP11-761B3.1, GDF1, ISCA1P4, RP11-50D9.4, WLS, RP11-119D9.4, RAB3B, LL0XNC01-105G4.3, TES, ARSB, GOLIM4, CXADR, QKI, HS3ST4, PKD2, AC003002.4, BCDIN3D, UNC119B, F2R, SPINDOC, CSPG5, SDC3, ATL2, RPLP1P13,
HOXD1, JAG1, RP11-80H5.5, GSG1L, SYNCRIP, KAAG1, TRIM2, NXN, EIF1AX, VGLL4, NTN3, TRAV39, PPM1B, TCEAL7, SALL2, VCAN, RAB8B, WNT3, DCUN1D3, MYOG, YBX1, AC243734.1, RRH, TMIE, AC008914.1
